Relations of Homo sapiens TAFA1 in MSigDB transcription factor motif sets, through Pathway Commons

TAFA1 has its expression controlled by ALX1; AR; ATF2; ATF4; CDC5L; CEBPA; CEBPB; CREB1; E4F1; ESRRA; FOXA1; FOXD1; FOXF2; FOXM1; GATA1; GATA6; HNF4A; HOXA9; LEF1; LHX3; MEIS1; NR3C1; ONECUT1; PAX4; PBX1.
TAFA1 has its expression controlled by PITX2; POU2F1; POU3F1; TAL1; TCF3; TCF4; TRAF4; VSX1; ZEB1.